ZNF354B
Homo sapiens, miEAA, NPInter mature

microRNAs (3):
- hsa-miR-130b-3p
- hsa-miR-19b-1-5p
- hsa-miR-455-3p
